sister chromatid segregation (GO:0000819)
Caenorhabditis elegans, WormEnrichr library GO Biological Process 2018

Set type: genes annotated to a Gene Ontology biological process

Genes (28):
tbg-1, hira-1, hcp-1, lpin-1, hcp-6, him-10, capg-2, top-2, cls-2, mel-28, capg-1, sdc-3, kle-2, dpy-26, hcp-3, R05D3.12, mix-1, smc-4, cin-4, dpy-28, cpar-1, csr-1, hcp-4, scc-2, scc-3,
spdl-1, rcq-5, cyb-3
